Organism: Schizosaccharomyces pombe
Source: Gene Ontology annotations
Aspect: biological process
Evidence codes: NAS non-traceable author statement; TAS traceable author statement

Genes annotated directly (7):
- lsm6 (U6 snRNP-associated protein Lsm6): involved in, TAS PMID:29422501; NAS PMID:32518066
- lsm4 (U6 snRNP-associated protein Lsm4): involved in, TAS PMID:29422501; NAS PMID:32518066
- lsm5 (U6 snRNP-associated protein Lsm5): involved in, TAS PMID:29422501; NAS PMID:32518066
- lsm8 (U6 snRNP-associated protein Lsm8): involved in, TAS PMID:29422501; NAS PMID:32518066
- lsm3 (U6 snRNP-associated protein Lsm3): involved in, NAS PMID:32518066
- lsm7 (U6 snRNP-associated protein Lsm7): involved in, TAS PMID:29422501; NAS PMID:32518066
- lsm2 (U6 snRNP-associated core protein): involved in, TAS PMID:29422501; NAS PMID:32518066

Complexes and other annotated entities (1):
- LSM2-8 complex: involved in, NAS PMID:32518066

Further genes annotated to more specific terms (1):
pof8

GO term: telomerase holoenzyme complex assembly
The aggregation, arrangement and bonding together of a set of components to form a telomerase holoenzyme complex.
Identifier: GO:1905323
Synonyms: telomerase holoenzyme complex formation
Parent terms: is a protein-RNA complex assembly
Child terms with annotated genes: telomerase catalytic core complex assembly (1)
